MP_DECREASED_MACROPHAGE_NITRIC_OXIDE_PRODUCTION
Mus musculus, MSigDB 2026.2.Mm, Mammalian Phenotype Ontology

reduced production of macrophage-derived nitric oxide due to biosynthesis or secretion following a cellular stimulus, resulting in an increase in its intracellular or extracellular levels

Exact source: MP:0011077

Members (7):
Hmgxb4 Prkce Ccr6 Ticam1 Tyk2 H2-M3 Tlr2
